Organism: Caenorhabditis elegans
Source: Gene Ontology annotations
Aspect: biological process
Evidence codes: IBA biological aspect of ancestor

Genes annotated directly (2):
- dgk-1 (Diacylglycerol kinase): involved in, IBA
- dgk-2 (DAGKc domain-containing protein;Diacylglycerol kinase): involved in, IBA

Further genes annotated to more specific terms (144):
- cka-1 (Choline/ethanolamine kinase)
- inpp-5K (Inositol polyphosphate 5-phosphatase)
- mtm-9 (Myotubularin-related protein 9)
- bus-6 (Phosphatidylinositol-4,5-bisphosphate 4-phosphatase)
- T20F7.3 (Kinase)
- pmt-1 (Phosphoethanolamine N-methyltransferase 1)
- Y18H1A.11 (choline-phosphate cytidylyltransferase)
- acl-1 (Putative 1-acyl-sn-glycerol-3-phosphate acyltransferase acl-1)
- ppk-3 (1-phosphatidylinositol-3-phosphate 5-kinase)
- dgtr-1 (Acyltransferase)
- dgk-3 (putative diacylglycerol kinase 3)
- sac-2 (Inositol phosphatase domain-containing protein;SAC domain-containing protein)
- F35C11.4 (uncharacterized protein)
- T23B12.5 (Post-GPI attachment to proteins factor 2)
- R11F4.1 (putative glycerol kinase)
- figo-1 (SAC domain-containing protein)
- ttc-7 (TPR_REGION domain-containing protein;Tetratricopeptide repeat protein 7 N-terminal domain-containing protein)
- atgl-1 (PNPLA domain-containing protein;Patatin-like phospholipase domain-containing protein atgl-1)
- ckb-2 (Choline kinase B2)
- ZK185.4 (Frag1/DRAM/Sfk1)
- acl-11 (Phospholipid/glycerol acyltransferase domain-containing protein)
- mppe-1 (Metallophosphoesterase 1 homolog)
- gpcp-1 (Putative glycerophosphocholine phosphodiesterase GPCPD1 homolog 1)
- pisy-1 (CDP-diacylglycerol--inositol 3-phosphatidyltransferase)
- H32C10.1 (Cat eye syndrome critical region protein 5;Host attachment protein)
- ppk-2 (1-phosphatidylinositol-5-phosphate 4-kinase)
- F37A4.1 (alpha/beta hydrolase)
- pigb-1 (Mannosyltransferase)
- cka-2 (Choline kinase A2)
- lipl-4 (Lipase lipl-4)
- ipp-5 (inositol-polyphosphate 5-phosphatase;putative type I inositol 1,4,5-trisphosphate 5-phosphatase)
- hosl-1 (Hormone-sensitive lipase)
- arv-1 (Protein ARV)
- acl-12 (Putative 1-acyl-sn-glycerol-3-phosphate acyltransferase acl-12)
- mboa-6 (Lysophospholipid acyltransferase 5)
- F49E12.12 (uncharacterized protein)
- pcyt-2.2 (ethanolamine-phosphate cytidylyltransferase)
- nte-2 (Putative patatin-like phospholipase domain-containing protein M110.7)
- atl-1 (Serine/threonine-protein kinase ATR;non-specific serine/threonine protein kinase)
- Y69A2AL.2 (Phospholipase A2)
- acl-13 (Acyltransferase C-terminal domain-containing protein;Phospholipid/glycerol acyltransferase domain-containing protein)
- pll-1 (Phosphoinositide phospholipase C)
- C56A3.8 (Phosphatidylinositol 4-kinase type 2)
- lid-1 (AB hydrolase-1 domain-containing protein;Abhydrolase domain-containing protein lid-1)
- Y38F1A.8 (Serpentine Receptor, class T)
- piki-1 (Phosphatidylinositol 3-kinase piki-1)
- pigw-1 (Phosphatidylinositol-glycan biosynthesis class W protein)
- C55B6.1 (Carbohydrate kinase FGGY C-terminal domain-containing protein;Glycerol kinase)
- pssy-1 (Phosphatidylserine synthase)
- pigs-1 (GPI transamidase component PIG-S)
- mtm-1 (Phosphatidylinositol-3,5-bisphosphate 3-phosphatase mtm-1)
- vacl-14 (Protein VAC14 homolog)
- acl-14 (Phospholipid/glycerol acyltransferase domain-containing protein)
- mtm-3 (Phosphatidylinositol-3,5-bisphosphate 3-phosphatase MTMR3)
- abhd-5.2 (Abhydrolase domain-containing protein abhd-5.2)
- mtm-6 (Phosphatidylinositol-3,5-bisphosphate 3-phosphatase MTMR6;phosphatidylinositol-3,5-bisphosphate 3-phosphatase)
- cept-1 (diacylglycerol cholinephosphotransferase)
- Y48E1B.17 (PIG-P domain-containing protein)
- nape-2 (N-acyl-phosphatidylethanolamine-hydrolyzing phospholipase D 2)
- ttx-7 (Inositol monophosphatase ttx-7)
- pigo-1 (GPI ethanolamine phosphate transferase 3)
- dgk-4 (Diacylglycerol kinase)
- R05D11.9 (Sphingomyelin phosphodiesterase 4)
- Y71F9B.2 (Phosphatidate cytidylyltransferase, mitochondrial)
- pigv-1 (GPI mannosyltransferase pigv-1)
- pgap-3 (Post-GPI attachment to proteins factor 3)
- K07B1.4 (Acyltransferase)
- acl-8 (Phospholipid/glycerol acyltransferase domain-containing protein)
- F49E8.8 (Phosphatidylinositol-glycan biosynthesis class F protein)
- acl-3 (Tafazzin family protein)
- gpap-1 (Putative inositol monophosphatase 3)
- pifk-1B (Phosphatidylinositol 4-kinase beta)
- Y34B4A.2 (UV radiation resistance-associated gene protein-like)
- pipp-4P (Phosphatidylinositol-4,5-bisphosphate 4-phosphatase)
- pigk-1 (Putative GPI-anchor transamidase)
- pcyt-2.1 (IstB_IS21 domain-containing protein;ethanolamine-phosphate cytidylyltransferase;uncharacterized protein)
- pqbp-1.1 (WW domain-containing protein)
- bus-24 (Post-GPI attachment to proteins factor 2-like)
- cept-2 (diacylglycerol cholinephosphotransferase)
- pssy-2 (Phosphatidylserine synthase)
- plc-2 (Phosphoinositide phospholipase C)
- pigl-1 (N-acetylglucosaminylphosphatidylinositol deacetylase)
- bpnt-1 (3'(2'),5'-bisphosphate nucleotidase 1)
- ckc-1 (ethanolamine kinase)
- pmt-2 (Phosphoethanolamine N-methyltransferase 2)
- ppk-1 (PIPK domain-containing protein)
- inpp-1 (Inositol polyphosphate-related phosphatase domain-containing protein)
- inpp-4B (PH domain-containing protein)
- piga-1 (PIGA GPI anchor biosynthesis domain-containing protein)
- lipl-5 (Lipase lipl-5)
- abhd-12 (Serine aminopeptidase S33 domain-containing protein)
- acl-9 (Phospholipid/glycerol acyltransferase domain-containing protein)
- dagl-2 (sn-1-specific diacylglycerol lipase)
- egl-8 (1-phosphatidylinositol 4,5-bisphosphate phosphodiesterase;1-phosphatidylinositol 4,5-bisphosphate phosphodiesterase beta egl-8;Phosphoinositide phospholipase C)
- lpin-1 (LNS2/PITP domain-containing protein)
- psd-1 (Phosphatidylserine decarboxylase beta chain)
- D1054.1 (PNPLA domain-containing protein)
- vps-34 (Phosphatidylinositol 3-kinase catalytic subunit type 3)
- plc-1 (1-phosphatidylinositol 4,5-bisphosphate phosphodiesterase epsilon-1;Phosphoinositide phospholipase C)
- Y22D7AR.6 (Kinase)
- pigm-1 (GPI alpha-1,4-mannosyltransferase I, catalytic subunit)
- plc-3 (1-phosphatidylinositol 4,5-bisphosphate phosphodiesterase gamma plc-3)
- dgat-2 (Acyltransferase)
- T23G11.7 (HAUS6_N domain-containing protein;Vacuolar protein sorting-associated protein VTA1 homolog)
- B0524.2 (PNPLA domain-containing protein)
- F36H9.5 (uncharacterized protein)
- abhd-5.1 (Abhydrolase domain-containing protein abhd-5.1)
- pigc-1 (Phosphatidylinositol N-acetylglucosaminyltransferase subunit C)
- D1069.3 (COP9 signalosome complex subunit 3;Hyccin)
- mboa-7 (Membrane-bound acylglycerophosphatidylinositol O-acyltransferase mboa-7)
- ckb-3 (Putative choline kinase B3)
- pifk-1A (1-phosphatidylinositol 4-kinase;PhosphoInositide Four Kinase (PI-4 Kinase))
- age-1 (Phosphatidylinositol 3-kinase age-1)
- nhr-62 (NR LBD domain-containing protein;Nuclear hormone receptor family member nhr-62)
- ZC8.6 (Phosphatidylinositol 4-kinase type 2)
- acl-2 (1-acylglycerol-3-phosphate O-acyltransferase;Putative 1-acyl-sn-glycerol-3-phosphate acyltransferase acl-2)
- bus-18 (Lysophosphatidylinositol acyltransferase 10)
- F30A10.3 (Kinase)
- ckb-4 (Choline/ethanolamine kinase)
- gpcp-2 (Putative glycerophosphocholine phosphodiesterase GPCPD1 homolog 2)
- lfe-2 (Inositol-trisphosphate 3-kinase homolog)
- crls-1 (Cardiolipin synthase (CMP-forming))
- cdgs-1 (Phosphatidate cytidylyltransferase)
- dgk-5 (Diacylglycerol kinase;Putative diacylglycerol kinase K06A1.6)
- pgap-2 (Post-GPI attachment to proteins factor 2)
- pign-1 (GPI ethanolamine phosphate transferase 1)
- pigq-1 (PMT_2 domain-containing protein)
- ocrl-1 (Rho-GAP domain-containing protein)
- pigu-1 (GPI transamidase component GAB1)
- sacm-1L (Phosphatidylinositol-3-phosphatase SAC1)
- acl-6 (Phospholipid/glycerol acyltransferase domain-containing protein;putative glycerol-3-phosphate acyltransferase, mitochondrial)
- Y53G8B.2 (Acyltransferase)
- ckb-1 (Choline kinase B1)
- ept-1 (EthanolaminePhosphoTransferase 1 homolog)
- pcyt-1 (Putative choline-phosphate cytidylyltransferase;choline-phosphate cytidylyltransferase)
- C14B9.3 (uncharacterized protein)
- ZK792.7 (Calcineurin-like phosphoesterase domain-containing protein;Inner membrane protein)
- ipla-1 (Intracellular phospholipase A1)
- nte-1 (Patatin-like phospholipase domain-containing protein ZK370.4)
- pld-1 (Phospholipase)
- pgs-1 (CDP-diacylglycerol--glycerol-3-phosphate 3-phosphatidyltransferase)
- nape-1 (N-acyl-phosphatidylethanolamine-hydrolyzing phospholipase D 1)
- pigg-1 (GPI ethanolamine phosphate transferase 2;GPI ethanolamine phosphate transferase 2 C-terminal domain-containing protein)
- unc-26 (Synaptojanin)

GO term: glycerolipid metabolic process
The chemical reactions and pathways involving glycerolipids, any lipid with a glycerol backbone. Diacylglycerol and phosphatidate are key lipid intermediates of glycerolipid biosynthesis.
Identifier: GO:0046486
Synonyms: glycerolipid metabolism
Parent terms: is a lipid metabolic process
Child terms with annotated genes: acylglycerol metabolic process (22); glycerophospholipid metabolic process (128); glycerolipid biosynthetic process (96); glycerolipid catabolic process (14)
